Organism: Rattus norvegicus
Source: Gene Ontology annotations
Aspect: cellular component
Evidence codes: IBA biological aspect of ancestor; IDA direct assay; ISO sequence orthology

Genes annotated directly (3):
- Mtdh (metadherin): located in, IDA PMID:15383321
- Mmp13 (matrix metallopeptidase 13): located in, IDA PMID:14751562
- Stard10 (StAR-related lipid transfer domain containing 10): is active in, IBA | located in, ISO

Genes annotated directly: located in, ISO (7):
- Abcb4 (ATP binding cassette subfamily B member 4)
- Abcb1a (ATP binding cassette subfamily B member 1A)
- Tjp1 (tight junction protein 1)
- Dpp4 (dipeptidylpeptidase 4)
- Abcb11 (ATP binding cassette subfamily B member 11)
- Abcc2 (ATP binding cassette subfamily C member 2)
- Abcb1b (ATP-binding cassette, sub-family B member 1B)

GO term: intercellular canaliculus
An extremely narrow tubular channel located between adjacent cells. An instance of this is the secretory canaliculi occurring between adjacent parietal cells in the gastric mucosa of vertebrates.
Identifier: GO:0046581
Parent terms: is a cell-cell junction
